rno-miR-3102
Rattus norvegicus, miRDB v6.0

Method: targets predicted by MirTarget, scored from 50 to 100; a score above 80 is most likely real

Predicted targets, score 80 to 90 (27):
- Pogk (pogo transposable element derived with KRAB domain)
- Tomm20 (translocase of outer mitochondrial membrane 20)
- Ube2e3 (ubiquitin-conjugating enzyme E2E 3)
- Ppm1e (protein phosphatase, Mg2+/Mn2+ dependent, 1E)
- Fscb (fibrous sheath CABYR binding protein)
- Ncam2 (neural cell adhesion molecule 2)
- Pabpc6 (poly(A) binding protein, cytoplasmic 6)
- Cttnbp2nl (CTTNBP2 N-terminal like)
- Ppp1r14c (protein phosphatase 1, regulatory (inhibitor) subunit 14c)
- Ldb3 (LIM domain binding 3)
- Sspn (sarcospan)
- Eif1 (eukaryotic translation initiation factor 1)
- Csn1s1 (casein alpha s1)
- Unc5c (unc-5 netrin receptor C)
- Ptges3l1 (prostaglandin E synthase 3-like 1)
- P2ry10b (P2Y receptor family member 10B)
- Rap2c (RAP2C, member of RAS oncogene family)
- Kti12 (KTI12 chromatin associated)
- Jade1 (jade family PHD finger 1)
- Dnm1l (dynamin 1-like)
- Itsn1 (intersectin 1)
- Tle4 (TLE family member 4, transcriptional corepressor)
- Prkd3 (protein kinase D3)
- Naaa (N-acylethanolamine acid amidase)
- Taf3 (TATA-box binding protein associated factor 3)
- Mdh1 (malate dehydrogenase 1)
- Rnf139 (ring finger protein 139)

Predicted targets, score 90 to 100 (8):
Arl8b, Dnajc5b, Klra1, Nanp, Nuak1, Patj, Pdhb, Sptssa
